Organism: Caenorhabditis elegans
Source: Gene Ontology annotations
Aspect: molecular function
Evidence codes: IEA electronic annotation; ISS sequence or structural similarity

Genes annotated directly (1):
- algn-9 (Alpha-1,2-mannosyltransferase algn-9): enables, IEA; ISS

GO term: dol-P-Man:Man(8)GlcNAc(2)-PP-Dol alpha-1,2-mannosyltransferase activity
Catalysis of the reaction: an alpha-D-Man-(1->2)-alpha-D-Man-(1->2)-alpha-D-Man-(1->3)-[alpha-D-Man-(1->2)-alpha-D-Man-(1->3)-[alpha-D-Man-(1->6)]-alpha-D-Man-(1->6)]-beta-D-Man-(1->4)-beta-D-GlcNAc-(1->4)-alpha-D-GlcNAc-diphospho-di-trans,poly-cis-dolichol + a di-trans,poly-cis-dolichyl beta-D-mannosyl phosphate = an alpha-D-Man-(1->2)-alpha-D-Man-(1->2)-alpha-D-Man-(1->3)-[alpha-D-Man-(1->2)-alpha-D-Man-(1->3)-[alpha-D-Man-(1->2)-alpha-D-Man-(1->6)]-alpha-D-Man-(1->6)]-beta-D-Man-(1->4)-beta-D-GlcNAc-(1->4)-alpha-D-GlcNAc-diphospho-di-trans,poly-cis-dolichol + a di-trans,poly-cis-dolichyl phosphate + H+.
Identifier: GO:0052918
Parent terms: is a alpha-1,2-mannosyltransferase activity; is a GlcNAc(2)-PP-Dol mannosyltransferase activity
